Organism: Homo sapiens
Source: Harmonizome dataset InterPro Predicted Protein Domain Annotations
Set type: protein domain
Association: protein-protein domain associations by sequence similarity to domain signatures
Measurement: association by computational motif search

Genes (18):
GRIN2C, GRIN2A, GRIN2D, GRIN3A, GRIN2B, GRIN3B, GRID2, GRID1, GRIK3, GRIA4, GRIA2, GRIA3, GRIK5, GRIA1, GRIK4, GRIK2, GRIN1, GRIK1

Set: Ionotropic glutamate receptor, L-glutamate and glycine-binding domain
Link: https://www.ebi.ac.uk/interpro/entry/IPR019594
